GO0045839 negative regulation of mitosis
Homo sapiens, miEAA, miRWalk GO mature

microRNAs (18):
- hsa-miR-342-3p
- hsa-miR-1-3p
- hsa-miR-125b-5p
- hsa-miR-331-3p
- hsa-miR-424-5p
- hsa-miR-503-5p
- hsa-miR-186-5p
- hsa-miR-19b-1-5p
- hsa-miR-98-5p
- hsa-let-7b-5p
- hsa-miR-24-3p
- hsa-miR-26a-5p
- hsa-miR-193b-3p
- hsa-miR-15b-5p
- hsa-miR-99b-5p
- hsa-miR-92a-3p
- hsa-miR-34a-5p
- hsa-miR-22-3p
